Organism: Homo sapiens
Source: GenCC gene-disease validity submissions

Genes (1):
- DHPS (deoxyhypusine synthase): limited (autosomal recessive, Ambry Genetics); moderate (autosomal recessive, Illumina) PMID:17360499 PMID:21850436; strong (autosomal recessive, Labcorp Genetics (formerly Invitae)) PMID:30661771; strong (autosomal recessive, G2P) PMID:30661771; 1 more

Disease: neurodevelopmental disorder with seizures and speech and walking impairment
Identifier: MONDO:0032775
